eating behavior
Sus scrofa, Gene Ontology annotations

The specific behavior of an organism relating to the intake of food, any substance (usually solid) that can be metabolized by an organism to give energy and build tissue.

Identifier: GO:0042755
Synonyms: eating behaviour
Parent terms: is a feeding behavior
Child terms with annotated genes: reduction of food intake in response to dietary excess (2)
Aspect: biological process
Evidence codes: IBA biological aspect of ancestor; ISS sequence or structural similarity

Genes annotated directly (4):
- BSX (brain specific homeobox): involved in, IBA
- CCK (cholecystokinin): involved in, ISS PMID:15374756
- HCRT (hypocretin neuropeptide precursor): involved in, IBA
- STAT3 (signal transducer and activator of transcription 3): involved in, ISS

Further genes annotated to more specific terms (2):
GUCA2B, CNTN2
